Organism: Homo sapiens
Source: CellMarker 2.0
Tissue: Lymph node
Condition: Hodgkin Lymphoma

Marker genes (2):
- CD69 (CD69 molecule): experiment (PMID 31857391)
- IL2RA (interleukin 2 receptor subunit alpha): reported as CD25; experiment (PMID 31857391)

Cell type: Activated T cell, Lymph node, Hodgkin Lymphoma
Cell Ontology: CL:0000084
Papers: Single-Cell Transcriptome Analysis Reveals Disease-Defining T-cell Subsets in the Tumor Microenvironment of Classic Hodgkin Lymphoma. Cancer discovery 2019 (PMID 31857391)
